Gene list: TG(14:0/20:3(5Z,8Z,11Z)/20:2n6)
Species: Homo sapiens
Database: Harmonizome dataset HMDB Metabolites of Enzymes
Link: http://www.hmdb.ca/metabolites/HMDB42438
Set type: metabolite
Association: protein-metabolite associations by manual literature curation
Measurement: association by literature curation

Genes (34):
APOA1, APOA4, APOA5, APOB, APOC3, APOE, CD36, CEL, CES1, CETP, CPT1A, CPT1B, CPT2, DGAT1, DGAT2, LIPA, LIPC, LIPE, LIPF, LIPG, LPL, MGLL, MOGAT1, MOGAT2, MOGAT3,
MTTP, P4HB, PLB1, PNLIP, PNLIPRP1, PNLIPRP2, PNPLA3, PNPLA4, SLC27A1
